Organism: Homo sapiens
Source: Probes & Drugs

Targets (5):
- HDAC1 (histone deacetylase 1): biochemical pActivity 7.23
- HDAC2 (histone deacetylase 2): biochemical pActivity 7.0
- HDAC3 (histone deacetylase 3): biochemical pActivity 7.39
- HDAC6 (histone deacetylase 6): biochemical pActivity 6.14
- HDAC8 (histone deacetylase 8): biochemical pActivity 6.0

Compound: CDK/HDAC-IN-3
